# hydrops fetalis

Organism: Mus musculus
Source: Mouse Genome Informatics, Mammalian Phenotype annotations of single-gene genotypes

an abnormal accumulation of serous fluid in fetal tissues

Genes whose perturbation gives this phenotype (59):
- Tfrc (transferrin receptor): Tfrc<tm1Nca>/Tfrc<tm1Nca> PMID:10192390
- Crk (Crk proto-oncogene, adaptor protein): Crk<tm1.1Cur>/Crk<tm1.1Cur> PMID:16880535
- Dph1 (diphthamide biosynthesis 1): Dph1<tm1Bhr>/Dph1<tm1Bhr> PMID:14744934; Dph1<tm1Bhr>/Dph1<tm2Bhr> PMID:14744934; Dph1<tm2Bhr>/Dph1<tm2Bhr> PMID:14744934
- Lztr1 (leucine-zipper-like transcriptional regulator, 1): Lztr1<em2Tumg>/Lztr1<+> PMID:39352760
- Igf1r (insulin-like growth factor I receptor): Igf1r<hyft>/Igf1r<hyft> PMID:11818962
- Tpm1 (tropomyosin 1, alpha): Tpm1<em1Clo>/Tpm1<+> PMID:35243414
- Cplane1 (ciliogenesis and planar polarity effector 1): Cplane1<b2b012Clo>/Cplane1<b2b012Clo> PMID:25877302
- Zeb1 (zinc finger E-box binding homeobox 1): Zeb1<tm2Yhi>/Zeb1<tm2Yhi> PMID:9389660; Zeb1<tm1.2Mpst>/Zeb1<tm1.2Mpst> PMID:28176446
- Cited2 (Cbp/p300-interacting transactivator, with Glu/Asp-rich carboxy-terminal domain, 2): Cited2<tm1.2Dunw>/Cited2<tm1.2Dunw> PMID:17133411
- Megf8 (multiple EGF-like-domains 8): b2b1702Clo/b2b1702Clo
- Nf1 (neurofibromin 1): Nf1<tm1Tyj>/Nf1<tm1Tyj> PMID:7920653
- Rictor (RPTOR independent companion of MTOR, complex 2): Rictor<tm1Mgn>/Rictor<tm1Mgn> PMID:16962829
- Lhx2 (LIM homeobox protein 2): Lhx2<tm1Dra>/Lhx2<tm1Dra> PMID:9247336
- Flt4 (FMS-like tyrosine kinase 4): Flt4<tm2Ali>/Flt4<tm2Ali> PMID:18519586; Flt4<tm2Ali>/Flt4<+> PMID:18519586
- Cop1 (COP1, E3 ubiquitin ligase): Cop1<Gt(XR0653)Wtsi>/Cop1<Gt(XR0653)1.1Wtsi> PMID:21403399
- Gata4 (GATA binding protein 4): Gata4<tm1Wtp>/Gata4<tm1Wtp> PMID:15464586
- Foxc1 (forkhead box C1): Foxc1<tm1Blh>/Foxc1<tm1Blh> PMID:10479458
- Blite: Blite/Blite
- Styxl2 (serine/threonine/tyrosine interacting like 2): Styxl2<tm1.1Nju>/Styxl2<tm1.1Nju> PMID:38829202
- Chrd (chordin): Chrd<tm1Emdr>/Chrd<tm1Emdr> PMID:12810603
- Adm (adrenomedullin): Adm<tm1Unc>/Adm<tm1Unc> PMID:11149956; Adm<tm1Hku>/Adm<tm1Hku> PMID:11602502
- Osr1 (odd-skipped related transcription factor 1): Osr1<tm1Jian>/Osr1<tm1Jian> PMID:16223478
- Syk (spleen tyrosine kinase): Syk<tm1Paw>/Syk<tm1Paw> PMID:7477353
- Foxp1 (forkhead box P1): Foxp1<tm1Eem>/Foxp1<tm1Eem> PMID:15342473
- Rit1 (Ras-like without CAAX 1): Rit1<tm1.1Tumg>/Rit1<+> PMID:30898653
- Ece1 (endothelin converting enzyme 1): Ece1<tm1Reh>/Ece1<tm1Reh> PMID:9449665
- Ift140 (intraflagellar transport 140): Ift140<cauli>/Ift140<cauli> PMID:24009529
- Tsc1 (TSC complex subunit 1): Tsc1<tm1.1Djk>/Tsc1<tm1.1Djk> PMID:11875047
- Foxm1 (forkhead box M1): Foxm1<tm1.1Rhc>/Foxm1<tm1.1Rhc> PMID:15531365
- Pkd1 (polycystin 1, transient receptor potential channel interacting): Pkd1<tm1Jzh>/Pkd1<tm1Jzh> PMID:11689485; Pkd1<tm2Jzh>/Pkd1<tm2Jzh> PMID:11689485; Pkd1<tm1Maa>/Pkd1<tm1Maa> PMID:10677526
- Gnas (GNAS complex locus): Gnas<Oedsml>/Gnas<+> PMID:11001929
- Csnk2a1 (casein kinase 2, alpha 1 polypeptide): Csnk2a1<tm1Dcs>/Csnk2a1<tm1Dcs> PMID:17954558
- Tcf7l1 (transcription factor 7 like 1 (T cell specific, HMG box)): Tcf7l1<tm1.1Bjme>/Tcf7l1<tm1.1Bjme> PMID:22573616
- Pkd2 (polycystin 2, transient receptor potential cation channel): Pkd2<tm2Som>/Pkd2<tm2Som> PMID:10615132; Pkd2<tm1Dwo>/Pkd2<tm1Dwo> PMID:12062060
- Tbx5 (T-box 5): Tbx5<tm1.1Jse>/Tbx5<+> PMID:11572777
- Calcrl (calcitonin receptor-like): Calcrl<tm1Kmca>/Calcrl<tm1Kmca> PMID:16537897
- Nat8f5 (N-acetyltransferase 8 (GCN5-related) family member 5): Nat8f5<b2b1702.1Clo>/Nat8f5<b2b1702.1Clo>
- Tab1 (TGF-beta activated kinase 1/MAP3K7 binding protein 1): Tab1<tm1Geny>/Tab1<tm1Geny> PMID:12464436
- l4Jus12: l4Jus12/l4Jus12 PMID:16466971
- Dock1 (dedicator of cytokinesis 1): Dock1<b2b3190Clo>/Dock1<b2b3190Clo>
- Adamts6 (ADAM metallopeptidase with thrombospondin type 1 motif 6): Adamts6<b2b1879.1Clo>/Adamts6<b2b1879.1Clo>; Adamts6<b2b2029Clo>/Adamts6<b2b2029Clo>; Adamts6<b2b2228Clo>/Adamts6<b2b2228Clo>; 6 more
- Podxl (podocalyxin-like): Podxl<tm1Kmn>/Podxl<tm1Kmn> PMID:11435469
- Ptpn11 (protein tyrosine phosphatase, non-receptor type 11): Ptpn11<tm1Bgn>/Ptpn11<tm1Bgn> PMID:15273746
- Npr1 (natriuretic peptide receptor 1): Npr1<tm1Gar>/Npr1<tm1Gar> PMID:7477288
- Hlx (H2.0-like homeobox): Hlx<tm1Rph>/Hlx<tm1Rph> PMID:16854219
- Sox4 (SRY (sex determining region Y)-box 4): Sox4<tm1Cle>/Sox4<tm1Cle> PMID:8614465; Sox4<tm2Cle>/Sox4<tm2Cle> PMID:8614465
- Sympk (symplekin): Sympk<Tg(Tyr)2381AOve>/Sympk<Tg(Tyr)2381AOve>
- Pdgfra (platelet derived growth factor receptor, alpha polypeptide): Pdgfra<tm10(Pdgfra/tor)Sor>/Pdgfra<tm10(Pdgfra/tor)Sor> PMID:12748302
- Hba (hemoglobin alpha chain complex): Hba<tm1Paz>/Hba<tm1Paz> PMID:7550311; Hba<tm1Ney>/Hba<tm1Ney> PMID:12920035
- Zfpm2 (zinc finger protein, multitype 2): Zfpm2<tm1Sho>/Zfpm2<tm1Sho> PMID:10892744
- Pcnt (pericentrin (kendrin)): Pcnt<Gt(RRU388)Byg>/Pcnt<Gt(RRU388)Byg> PMID:25220058
- Tbx2 (T-box 2): Tbx2<tm1Pa>/Tbx2<tm1Pa> PMID:15459098
- Pdgfrb (platelet derived growth factor receptor, beta polypeptide): Pdgfrb<tm10Sor>/Pdgfrb<tm10Sor> PMID:14624252; Pdgfrb<tm1Sor>/Pdgfrb<tm1Sor> PMID:7958864; Pdgfrb<tm2Sor>/Pdgfrb<tm2Sor> PMID:7958864
- Cxcr4 (C-X-C motif chemokine receptor 4): Cxcr4<tm1Yzo>/Cxcr4<tm1Yzo> PMID:9634238
- Arf6 (ARF GTPase 6): Arf6<tm1Yaka>/Arf6<tm1Yaka> PMID:16880525
- Bmp10 (bone morphogenetic protein 10): Bmp10<tm1.1(Gdf2)Minh>/Bmp10<tm1.1(Gdf2)Minh> PMID:23812757
- Vegfc (vascular endothelial growth factor C): Vegfc<tm1Ali>/Vegfc<tm1Ali> PMID:14634646
- Tbx1 (T-box 1): Tbx1<tm1Pa>/Tbx1<tm1Pa> PMID:11242110
- Fes (Fes proto-oncogene, tyrosine kinase): Fes<tm2Mcs>/Fes<+> PMID:11977979

Identifier: MP:0002192
Synonyms: fetal edema; fetal oedema; foetal edema; foetal oedema; hydrops foetalis
Parent terms: is a edema
